# cell proliferation in hindbrain ventricular zone

Organism: Danio rerio
Source: ZFIN single-gene phenotypes, by affected structure or process
Aspect: biological process

The multiplication or reproduction of cells, resulting in the expansion of a cell population in the hindbrain region that is adjacent to the ventricular cavity.

Genes whose perturbation gives this phenotype (2):
- scrt2 (scratch family zinc finger 2): (increased occurrence) WT + MO2-scrt2 ZDB-PUB-110124-18
- tp53 (tumor protein p53): (decreased occurrence) tp53<zdf1/zdf1>; sqPJR1Tg ZDB-PUB-210207-2

Identifier: GO:0021923
Parent terms: is a cell proliferation in hindbrain
